# laryngeal disease

Organism: Danio rerio
Source: Alliance of Genome Resources disease annotations
Evidence codes: IEA electronic annotation

Pathological processes involving any part of the LARYNX which coordinates many functions such as voice production, breathing, swallowing, and coughing.

Associated genes (17):
- dsg2.1 (desmoglein 2, tandem duplicate 1): implicated via orthology, IEA based on DSG3 (Hsa)
- dsg2l (desmoglein 2 like): implicated via orthology, IEA based on DSG3 (Hsa)
- egfra (epidermal growth factor receptor a (erythroblastic leukemia viral (v-erb-b) oncogene homolog, avian)): marker via orthology, IEA based on EGFR (Hsa)
- egfrb (epidermal growth factor receptor b (erythroblastic leukemia viral (v-erb-b) oncogene homolog, avian)): marker via orthology, IEA based on EGFR (Hsa)
- ercc1 (ERCC excision repair 1, endonuclease non-catalytic subunit): implicated via orthology, IEA based on ERCC1 (Hsa)
- gstp1.1 (glutathione S-transferase pi 1.1): marker via orthology, IEA based on GSTP1 (Hsa)
- gstp1.2 (glutathione S-transferase pi 1.2): marker via orthology, IEA based on GSTP1 (Hsa)
- mir34c (microRNA 34c): marker via orthology, IEA based on MIR34C (Hsa)
- mmp9 (matrix metallopeptidase 9): marker via orthology, IEA based on MMP9 (Hsa)
- ptgs2a (prostaglandin-endoperoxide synthase 2a): marker via orthology, IEA based on PTGS2 (Hsa)
- ptgs2b (prostaglandin-endoperoxide synthase 2b): marker via orthology, IEA based on PTGS2 (Hsa)
- si:dkey-78a14.4 (si:dkey-78a14.4): implicated via orthology, IEA based on NAT1 (Hsa)
- si:dkey-78a14.5 (si:dkey-78a14.5): implicated via orthology, IEA based on NAT1 (Hsa)
- si:rp71-1f1.5 (si:rp71-1f1.5): implicated via orthology, IEA based on NAT1 (Hsa)
- spp1 (secreted phosphoprotein 1): implicated via orthology, IEA based on SPP1 (Hsa)
- zgc:101040 (zgc:101040): implicated via orthology, IEA based on NAT1 (Hsa)
- zgc:103601 (zgc:103601): implicated via orthology, IEA based on NAT1 (Hsa)

Further genes annotated to more specific terms (53):
- ackr3a (atypical chemokine receptor 3a)
- ackr3b (atypical chemokine receptor 3b)
- ada (adenosine deaminase)
- cat (catalase)
- cdc73 (cell division cycle 73, Paf1/RNA polymerase II complex component, homolog (S. cerevisiae))
- cdkn1a (cyclin dependent kinase inhibitor 1A)
- cttn (cortactin)
- cxcl12a (C-X-C motif chemokine ligand 12a)
- cxcl12b (C-X-C motif chemokine ligand 12b)
- cxcr4a (C-X-C motif chemokine receptor 4a)
- cxcr4b (C-X-C motif chemokine receptor 4b)
- ecm1a (extracellular matrix protein 1a)
- ecm1b (extracellular matrix protein 1b)
- erbb2 (erb-b2 receptor tyrosine kinase 2)
- erbb3a (erb-b2 receptor tyrosine kinase 3a)
- erbb3b (erb-b2 receptor tyrosine kinase 3b)
- erbb4a (erb-b2 receptor tyrosine kinase 4a)
- erbb4b (erb-b2 receptor tyrosine kinase 4b)
- ercc5 (ERCC excision repair 5, endonuclease)
- ercc6 (ERCC excision repair 6, chromatin remodeling factor)
- foxl2a (forkhead box L2a)
- foxl2b (forkhead box L2b)
- gdap1 (ganglioside induced differentiation associated protein 1)
- gpx1a (glutathione peroxidase 1a)
- gpx1b (glutathione peroxidase 1b)
- gstm.1 (glutathione S-transferase mu, tandem duplicate 1)
- gstm.2 (glutathione S-transferase mu tandem duplicate 2)
- kmt2ca (lysine methyltransferase 2Ca)
- kmt2cb (lysine methyltransferase 2Cb)
- map2k4a (mitogen-activated protein kinase kinase 4a)
- map2k4b (mitogen-activated protein kinase kinase 4b)
- matr3l1.1 (matrin 3-like 1.1)
- mlh1 (mutL homolog 1, colon cancer, nonpolyposis type 2 (E. coli))
- mmp2 (matrix metallopeptidase 2)
- msh2 (mutS homolog 2 (E. coli))
- nod2 (nucleotide-binding oligomerization domain containing 2)
- plcg1 (phospholipase C, gamma 1)
- ptger2a (prostaglandin E receptor 2a (subtype EP2))
- ptger2b (prostaglandin E receptor 2b (subtype EP2))
- rela (RELA proto-oncogene, NF-kB subunit a)
- si:ch73-383l1.1 (si:ch73-383l1.1)
- slc29a3 (solute carrier family 29 member 3)
- slc5a7a (solute carrier family 5 member 7a)
- socs1a (suppressor of cytokine signaling 1a)
- socs1b (suppressor of cytokine signaling 1b)
- traf6 (TNF receptor-associated factor 6)
- ubr5 (ubiquitin protein ligase E3 component n-recognin 5)
- vegfaa (vascular endothelial growth factor Aa)
- vegfab (vascular endothelial growth factor Ab)
- wrap53 (WD repeat containing, antisense to TP53)
- xdh (xanthine dehydrogenase)
- xrcc1 (X-ray repair complementing 1)
- zgc:65894 (zgc:65894)

Identifier: DOID:786
Synonyms: laryngeal diseases; larynx disease; larynx diseases
Parent terms: is a Otorhinolaryngologic Diseases; is a upper respiratory tract disease
Child terms with annotated genes: amyotrophic lateral sclerosis type 21 (1); Vocal Cord Paralysis (2); Laryngeal Neoplasms (53); Voice Disorders (4)
